ZNF891 (zinc finger protein 891)
Homo sapiens, ChEA3 tissue library, fibroblast

Content: genes co-expressed with the factor in samples of this tissue

Co-expressed genes (300):
TIPE1, SLC29A4, ZNF397, CNR2, TRIM72, HIF3A, KCNMB1, ZNF320, ZNF506, SLC26A4, CACNA1D, ZBTB25, ZNF268, RHD, RP11-111M22.2, XKR4, PPIL6, SUZ12P1, CD226, NEK5, GPLD1, SFI1, ZSWIM1, MOGAT3, PGBD4,
MYH7B, ZNF527, CFAP157, MPZL3, DPP6, U2AF1L4, RSRC1, ZDHHC15, RP11-44M6.3, SPATA17, ZNF333, GDPGP1, MARVELD3, PCDHB1, RP1-34L19.1, SH2D3A, RPS6KA5, DNASE1, KLHL33, LLNLF-187D8.1, RP11-503N18.5, CD3G, AMER3, ZNG1E, TNFRSF25,
MTHFD2P1, PDE11A, PTAFR, ALG14, RBFOX3, ZNF578, ZBTB20, STK31, CACNA1A, RSKR, SLC25A48, TRIM41, ZNF200, ZNF66, C16orf54, SLC36A2, CDKL1, LGI1, MS4A2, H2BC26, SCUBE1, TTC39C, ELAPOR1, PEAK3, NIFKP4,
HLA-DQA1, LIPH, GPR35, SULT1A1, ARID3A, EMP2, METTL16, EFCAB11, ICA1L, FFAR2, ZNF652, FBXO48, BTBD7P1, ANKRD13D, NPFFR1, LMO3, SIX3, GPALPP1, RP5-994D16.11, HNRNPA1P54, MGAT4C, MEIOC, GPR157, IL5RA, KLHL30,
EMX2, RP11-10O17.1, RP11-451G4.2, CRPPA, RNFT2, MS4A10, EFR3B, CCR4, LRRC4C, PER2, KLRD1, RRN3P3, LRRC37A, STARD9, RAD52, STRIP2, SPATA4, PIAS2, SERAC1, CELF4, MDM4, GCNT3, KCNJ15, CA5A, RBM22P2,
ADNP, EYA1, ERBB3, CHST6, ZNF483, LANCL3, TNIP3, ZNF26, RPS3AP46, POU2F3, AC000367.1, CCNC, ZYG11A, DCLRE1C, HMGN1P14, RREB1, DAAM1, HTATSF1P1, ACSF3, BPNT1, SRGAP2B, USF1, SLITRK4, AC083899.1, TIMM50,
GCM1, FAM76A, HOMER2, GPATCH2, ANKS4B, ABHD18, DR1, KCNJ3, CELF5, MIA2, FBXL17, PRKN, RAB2B, DNAL1, NUGGC, RGS9, PDZD7, FGF12, SLC3A1, KB-1980E6.2, RAB12, DAW1, TNRC6B, AC091493.1, LYPD4,
PCDH17, ZNF70, ZNF546, SHOX, MIGA1, BCDIN3D, SLC16A10, INTS6, SCYL3, C4orf36, TMEM68, ARHGEF26, SLITRK5, GJD2, CYP3A5, CRX, CCDC180, INO80C, ITGAX, SRSF4, BROX, ZNF414, METTL2A, NPAS3, ZBTB8A,
KIN, ZC2HC1C, OPRK1, BTN3A2, PIGX, ELAVL3, PTGIR, HINT3, CICP27, FAR2P1, ZNF570, COMMD4, DOK2, HOOK2, ZNF284, TOX4, LTB4R, ZNF383, HNRNPA1P40, GPR83, PPM1N, AC074141.3, SHROOM1, MDGA2, CNKSR2,
FMR1, KYNU, ZNF280B, ZBTB8B, RP11-350G24.2, OR7D2, SP110, KIAA1210, HAUS5, MMACHC, DCUN1D3, RBM23, PCDH9, C6orf132, HNF1B, FOXP2, ABCD4, CCDC30, NOCT, TRIM38, NKAP, CDC42SE2, SLC15A1, SPMIP5, FAM124A,
KCNB1, ASRGL1, CCNDBP1, CACNA1E, PCDHGB6, PLD5, SAMD12, TAF8, ASGR1, ZNF419, AFMID, SLC25A16, CEP152, CHST12, SLC30A7, MON1B, TCEANC, HINFP, SCN2B, FAM184B, ANKS1B, SHISA9, FILIP1, SIGLEC10, CCNB3P1,
IGSF6, CTD-2062F14.2, FAM221A, KSR2, MORN3, ZNF556, PPARA, NOL9, RND2, IKZF3, CARD8, DNMT3A, PCDHA4, ITPRIPL1, KXD1, RP11-307A17.2, TMEM41A, XPNPEP3, DLX6, UBTFL9, RP11-93O17.2, TUBGCP4, RP11-628J14.1, KHDRBS2, NOG
